Organism: Mus musculus
Source: Gene Ontology annotations
Aspect: biological process
Evidence codes: IEA electronic annotation; IEP expression pattern; IMP mutant phenotype

Genes annotated directly (6):
- Pax8 (paired box 8): involved in, IMP PMID:17314325
- Hey1 (hairy/enhancer-of-split related with YRPW motif 1): involved in, IEP PMID:15821257
- Hes1 (hes family bHLH transcription factor 1): involved in, IEP PMID:15821257
- Wnt11 (WNT family member 11): involved in, IEA
- Tacstd2 (tumor-associated calcium signal transducer 2): involved in, IEP PMID:22194864
- Pax2 (paired box 2): involved in, IMP PMID:17314325

Further genes annotated to more specific terms (59):
Smad4, Hs3st3a1, Wnt6, Lhx1, Bmp4, Tmem59l, Hs3st3b1, Sox9, Hoxa11, Ptch1, Dchs1, Gpc3, Cited1, Greb1l, Dchs2, Dlg1, Pspn, Wnt1, Wt1, Hs2st1, Timeless, Foxd1, Bcl2, Fmn1, Pgf,
Fgf8, Fgf2, Tcf21, Ctnnb1, Pbx1, Fgf1, Hoxd11, Wnt4, Adamts16, Nog, Eya1, Bmp2, Myc, Pkd2, Lama5, Sall1, Cd44, Npnt, Fat4, Wnt9b, Shh, Grem1, Dspp, Ctnnbip1, Gata3,
Gzf1, Hnf1b, Agt, Ilk, Gli3, Gdnf, Six1, Kif26b, Lzts2

GO term: ureteric bud morphogenesis
The process in which the ureteric bud is generated and organized.
Identifier: GO:0060675
Parent terms: is a mesonephric tubule morphogenesis; part of ureteric bud development
Child terms with annotated genes: branching involved in ureteric bud morphogenesis (53); ureteric bud formation (5); ureteric bud elongation (6)
